# Breast - Mammary Tissue Female 60-69

Organism: Homo sapiens
Source: Enrichr library GTEx Tissues V8 2023
Set type: genes expressed above or below average in a tissue or tissue sample
Resource: https://gtexportal.org/home/

Up-regulated or higher (44):
VTCN1, SPAAR, TNN, STAC2, PLEKHS1, INHBB, ABCB5, CX3CL1, TRPS1, OXTR, ADGRD2, IRX5, ALX4, GABRP, VGLL1, CD300LG, CITED4, MRGPRX3, HCAR1, LMX1B, MRGPRX4, ANO1, SCGB2A2, TBC1D9, BTNL9,
KIT, IRX2, SCUBE2, CCL28, IRX1, ELF5, ARHGEF38, SCGB1D2, ELF3, CLDN8, CYP4Z1, IL22RA2, CMTM7, SFRP1, SLC28A3, LAMC2, KRT17, GSC, TFAP2B
